Organism: Homo sapiens
Source: MSigDB 2026.2.Hs, KEGG legacy pathways

Members (133):
- ALCAM (activated leukocyte cell adhesion molecule)
- CADM1 (cell adhesion molecule 1)
- CADM3 (cell adhesion molecule 3)
- CD2 (CD2 molecule)
- CD22 (CD22 molecule)
- CD226 (CD226 molecule)
- CD274 (CD274 molecule)
- CD276 (CD276 molecule)
- CD28 (CD28 molecule)
- CD34 (CD34 molecule)
- CD4 (CD4 molecule)
- CD40 (CD40 molecule)
- CD40LG (CD40 ligand)
- CD58 (CD58 molecule)
- CD6 (CD6 molecule)
- CD80 (CD80 molecule)
- CD86 (CD86 molecule)
- CD8A (CD8 subunit alpha)
- CD8B (CD8 subunit beta)
- CD99 (CD99 molecule (Xg blood group))
- CDH1 (cadherin 1)
- CDH15 (cadherin 15)
- CDH2 (cadherin 2)
- CDH3 (cadherin 3)
- CDH4 (cadherin 4)
- CDH5 (cadherin 5)
- CLDN1 (claudin 1)
- CLDN10 (claudin 10)
- CLDN11 (claudin 11)
- CLDN14 (claudin 14)
- CLDN15 (claudin 15)
- CLDN16 (claudin 16)
- CLDN17 (claudin 17)
- CLDN18 (claudin 18)
- CLDN19 (claudin 19)
- CLDN2 (claudin 2)
- CLDN20 (claudin 20)
- CLDN22 (claudin 22)
- CLDN23 (claudin 23)
- CLDN3 (claudin 3)
- CLDN4 (claudin 4)
- CLDN5 (claudin 5)
- CLDN6 (claudin 6)
- CLDN7 (claudin 7)
- CLDN8 (claudin 8)
- CLDN9 (claudin 9)
- CNTN1 (contactin 1)
- CNTN2 (contactin 2)
- CNTNAP1 (contactin associated protein 1)
- CNTNAP2 (contactin associated protein 2)
- CTLA4 (cytotoxic T-lymphocyte associated protein 4)
- ESAM (endothelial cell adhesion molecule)
- F11R (F11 receptor)
- GLG1 (golgi glycoprotein 1)
- HLA-A (major histocompatibility complex, class I, A)
- HLA-B (major histocompatibility complex, class I, B)
- HLA-C (major histocompatibility complex, class I, C)
- HLA-DMA (major histocompatibility complex, class II, DM alpha)
- HLA-DMB (major histocompatibility complex, class II, DM beta)
- HLA-DOA (major histocompatibility complex, class II, DO alpha)
- HLA-DOB (major histocompatibility complex, class II, DO beta)
- HLA-DPA1 (major histocompatibility complex, class II, DP alpha 1)
- HLA-DPB1 (major histocompatibility complex, class II, DP beta 1)
- HLA-DQA1 (major histocompatibility complex, class II, DQ alpha 1)
- HLA-DQA2 (major histocompatibility complex, class II, DQ alpha 2)
- HLA-DQB1 (major histocompatibility complex, class II, DQ beta 1)
- HLA-DRA (major histocompatibility complex, class II, DR alpha)
- HLA-DRB1 (major histocompatibility complex, class II, DR beta 1)
- HLA-DRB3 (major histocompatibility complex, class II, DR beta 3)
- HLA-DRB4 (major histocompatibility complex, class II, DR beta 4)
- HLA-DRB5 (major histocompatibility complex, class II, DR beta 5)
- HLA-E (major histocompatibility complex, class I, E)
- HLA-F (major histocompatibility complex, class I, F)
- HLA-G (major histocompatibility complex, class I, G)
- ICAM1 (intercellular adhesion molecule 1)
- ICAM2 (intercellular adhesion molecule 2)
- ICAM3 (intercellular adhesion molecule 3)
- ICOS (inducible T cell costimulator)
- ICOSLG (inducible T cell costimulator ligand)
- ITGA4 (integrin subunit alpha 4)
- ITGA6 (integrin subunit alpha 6)
- ITGA8 (integrin subunit alpha 8)
- ITGA9 (integrin subunit alpha 9)
- ITGAL (integrin subunit alpha L)
- ITGAM (integrin subunit alpha M)
- ITGAV (integrin subunit alpha V)
- ITGB1 (integrin subunit beta 1)
- ITGB2 (integrin subunit beta 2)
- ITGB7 (integrin subunit beta 7)
- ITGB8 (integrin subunit beta 8)
- JAM2 (junctional adhesion molecule 2)
- JAM3 (junctional adhesion molecule 3)
- L1CAM (L1 cell adhesion molecule)
- MADCAM1 (mucosal vascular addressin cell adhesion molecule 1)
- MAG (myelin associated glycoprotein)
- MPZ (myelin protein zero)
- MPZL1 (myelin protein zero like 1)
- NCAM1 (neural cell adhesion molecule 1)
- NCAM2 (neural cell adhesion molecule 2)
- NECTIN1 (nectin cell adhesion molecule 1)
- NECTIN2 (nectin cell adhesion molecule 2)
- NECTIN3 (nectin cell adhesion molecule 3)
- NEGR1 (neuronal growth regulator 1)
- NEO1 (neogenin 1)
- NFASC (neurofascin)
- NLGN1 (neuroligin 1)
- NLGN2 (neuroligin 2)
- NLGN3 (neuroligin 3)
- NLGN4X (neuroligin 4 X-linked)
- NRCAM (neuronal cell adhesion molecule)
- NRXN1 (neurexin 1)
- NRXN2 (neurexin 2)
- NRXN3 (neurexin 3)
- OCLN (occludin)
- PDCD1 (programmed cell death 1)
- PDCD1LG2 (programmed cell death 1 ligand 2)
- PECAM1 (platelet and endothelial cell adhesion molecule 1)
- PTPRC (protein tyrosine phosphatase receptor type C)
- PTPRF (protein tyrosine phosphatase receptor type F)
- PTPRM (protein tyrosine phosphatase receptor type M)
- PVR (PVR cell adhesion molecule)
- SDC1 (syndecan 1)
- SDC2 (syndecan 2)
- SDC3 (syndecan 3)
- SDC4 (syndecan 4)
- SELE (selectin E)
- SELL (selectin L)
- SELP (selectin P)
- SELPLG (selectin P ligand)
- SIGLEC1 (sialic acid binding Ig like lectin 1)
- SPN (sialophorin)
- VCAM1 (vascular cell adhesion molecule 1)
- VCAN (versican)

Gene list: KEGG_CELL_ADHESION_MOLECULES_CAMS
Cell adhesion molecules (CAMs). Cell adhesion molecules are (glyco)proteins expressed on the cell surface and play a critical role in a wide array of biologic processes that include hemostasis, the immune response, inflammation, embryogenesis, and development of neuronal tissue. There are four main groups: the integrin family, the immunoglobulin superfamily, selectins, and cadherins. Membrane proteins that mediate immune cellcell interactions fall into different categories, namely those involved in antigen recognition, costimulation and cellular adhesion. Furthermore cell-cell adhesions are important for brain morphology and highly coordinated brain functions such as memory and learning. During early development of the nervous system, neurons elongate their axons towards their targets and establish and maintain synapses through formation of cell-cell adhesions. Cell-cell adhesions also underpin axon-axon contacts and link neurons with supporting schwann cells and oligodendrocytes.
Exact source: hsa04514
